Organism: Homo sapiens
Source: Harmonizome dataset Pathway Commons Protein-Protein Interactions
Set type: interacting protein
Association: protein-protein associations from low-throughput or high-throughput protein-protein interaction data
Measurement: association by data aggregation

Genes (1):
UBC

Gene list: LHFPL2
lipoma HMGIC fusion partner-like 2. This gene is a member of the lipoma HMGIC fusion partner (LHFP) gene family, which is a subset of the superfamily of tetraspan transmembrane protein encoding genes. Mutations in one LHFP-like gene result in deafness in humans and mice, and a second LHFP-like gene is fused to a high-mobility group gene in a translocation-associated lipoma. Alternatively spliced transcript variants have been found, but their biological validity has not been determined. [provided by RefSeq, Jul 2008] (NCBI Entrez Gene Database, 10184)
Link: http://www.ncbi.nlm.nih.gov/gene/10184
